# Fibrochondrocyte progenitor cell, Meniscus

Organism: Homo sapiens
Source: CellMarker 2.0
Tissue: Meniscus
Condition: normal

Marker genes (4):
- COL1A1 (collagen type I alpha 1 chain): experiment (PMID 31871141)
- COL3A1 (collagen type III alpha 1 chain): experiment (PMID 31871141)
- MCAM (melanoma cell adhesion molecule): experiment (PMID 31871141)
- MYLK (myosin light chain kinase): experiment (PMID 31871141)

Papers: Single-cell RNA-seq analysis identifies meniscus progenitors and reveals the progression of meniscus degeneration. Annals of the rheumatic diseases 2019 (PMID 31871141)
